Organism: Homo sapiens
Source: Gene Ontology annotations
Aspect: biological process
Evidence codes: IBA biological aspect of ancestor; IEA electronic annotation

Genes annotated directly (1):
- VTA1 (vesicle trafficking 1): involved in, IEA; IBA

Genes annotated directly: involved in, IBA (7):
- CHMP4BP1 (charged multivesicular body protein 4B pseudogene 1)
- CHMP6 (charged multivesicular body protein 6)
- CHMP5 (charged multivesicular body protein 5)
- CHMP7 (charged multivesicular body protein 7)
- CHMP4A (charged multivesicular body protein 4A)
- CHMP4B (charged multivesicular body protein 4B)
- CHMP4C (charged multivesicular body protein 4C)

Further genes annotated to more specific terms (16):
HGS, MVB12A, MVB12B, PTPN23, SNF8, STAM, STAM2, TSG101, UBAP1, VPS25, VPS28, VPS36, VPS37A, VPS37B, VPS37C, VPS37D

GO term: late endosome to vacuole transport via multivesicular body sorting pathway
The directed movement of substances from endosomes to vacuoles by a pathway in which molecules are sorted into multivesicular bodies, which then fuse with the vacuole.
Identifier: GO:0032511
Synonyms: endosome to vacuole transport via MVB sorting pathway
Parent terms: is a endosome transport via multivesicular body sorting pathway; is a late endosome to vacuole transport
Child terms with annotated genes: protein transport to vacuole involved in ubiquitin-dependent protein catabolic process via the multivesicular body sorting pathway (16)
